Therapeutic Target Database, literature-reported target

Drugs by highest clinical status
Investigative: TRIM (blocker (channel blocker)); citral (blocker (channel blocker)); cannabinol (activator); diphenylboronic anhydride (activator); lysophosphatidylcholine (activator); lysophosphatidylinositol (activator); 2-APB (activator); [14C]TEA (blocker (channel blocker))

Function: Calcium-permeable, non-selective cation channel with an outward rectification. Seems to be regulated, at least in part, by IGF-I, PDGF and neuropeptide head activator. May transduce physical stimuli in mast cells. Activated by temperatures higher than 52 degrees Celsius; is not activated by vanilloids and acidic pH.
Class: Transient receptor potential catioin channel
Synonyms: Vanilloid receptor-like protein 1; VRL-1; VRL; TrpV2; Transient receptor potential cation channel subfamily V member 2; Osm-9-like TRP channel 2; OTRPC2
Gene: TRPV2
Target: Transient receptor potential cation channel V2 (TRPV2)
